Phenotype: anus morphology variant
Species: Caenorhabditis elegans
Database: WormBase phenotype annotations
Description: Any variation in the structural appearance of the caudal opening of the rectum in the tail compared to control animals.
Identifier: WBPhenotype:0000907
Parent terms: is a alimentary system morphology variant; is a extracellular component phenotype

Genes whose perturbation gives this phenotype (2):
- osm-11 (Notch ligand osm-11): (allele) WBPaper00032102
- egl-19 (Voltage-dependent L-type calcium channel subunit alpha): (allele) WBPaper00001709
